# toluene 2,4-diisocyanate allergic asthma

Organism: Mus musculus
Source: Rat Genome Database disease ontology annotations
Evidence codes: IMP mutant phenotype

A toluene meta-diisocyanate allergic asthma that has allergic trigger toluene 2,4-diisocyanate.

Genes annotated directly (1):
- Trpa1 (transient receptor potential cation channel, subfamily A, member 1): treatment, IMP PMID:27126687

Identifier: DOID:0040104
Synonyms: TDI-induced asthma
Parent terms: is a toluene meta-diisocyanate allergic asthma
